Organism: Homo sapiens
Source: SMPDB, Enrichment Map gene sets

Genes (3):
ACE, AGT, REN

Pathway: Enalapril Action Pathway
Identifier: SMP0000148
